PD228781
Homo sapiens, Probes & Drugs

Targets (5):
- FFP: biochemical pActivity 4.1
- KDM4E (lysine demethylase 4E): biochemical pActivity 4.4
- MAPK1 (mitogen-activated protein kinase 1): biochemical pActivity 4.45
- MAPT (microtubule associated protein tau): biochemical pActivity 6.0
- NPSR1 (neuropeptide S receptor 1): biochemical pActivity 5.0
